Organism: Homo sapiens
Source: ChEA3, Enrichr query co-occurrence library
Content: the 300 genes that most often appear with the factor in gene lists submitted for enrichment analysis

Co-occurring genes (299):
NCOA3, LRIG1, MACF1, AHNAK, CHD6, EGR1, POLR1G, TRAF3, BHLHE40, PXDN, HOOK2, AURKB, CTDSP2, SRRM2, ARID1A, PDPK1, SPEN, PKN1, MYCBP2, WNK1, KMT2A, SRCAP, BPTF, SYNE2, MKI67,
PRRC2C, SPTBN1, NIPBL, KMT2C, MBD1, ATRX, CHD7, RERE, DPYSL2, BCLAF1, ARID5B, LCOR, HOOK1, TOP2A, EPRS1, IGF1R, YLPM1, SON, JUN, RB1, SMIM29, KAT6A, AKAP13, CELSR1, ARID1B,
KIF1B, ZFHX3, NCOR2, NFAT5, SMARCA2, FOS, IRF2BP2, SETD2, ABLIM1, CDKN1A, ADD3, CREBBP, EP400, NAV1, FLNB, GPATCH8, COLEC11, FOXO3, AFF4, PHIP, JMJD1C, PLEC, CHD9, HUWE1, RALGPS2,
ZFP36L1, IRS2, NCOR1, MYC, ATXN1, ZMIZ1, TXNIP, GNPDA1, EP300, PIK3R1, KMT2B, MTSS1, RPRD2, IGF2R, INSL6, TNRC6B, DST, AKAP12, BRWD1, UTRN, NUP153, ATF7IP, DDIT4, PHF3, TPR,
SMG1, POLR1B, RANBP2, PDS5B, MYH9, BAZ2A, DDR2, HHAT, DIDO1, TNRC6C, ETS1, TRIO, BIRC6, STAT1, NR3C1, KDM5B, MAP4K4, HOOK3, SORL1, ANKRD12, CD44, NUFIP2, SH3PXD2A, ZMYND8, ZNF292,
FASN, DNPEP, MGAM, MEF2C, HERC1, NF1, ASAP1, CEMIP2, CDK12, TCF7L2, PDCD4, GTF2I, KLHL24, ARHGEF12, STMN1, CHD4, SMARCC1, PRP4K, ASH1L, SOX4, NRIP1, FANCA, ITM2C, AAK1, ANKRD11,
PPP1R12A, HIVEP2, CHD3, UBR5, RBBP6, PITRM1, LARP1, PNISR, SPAG9, CBLB, MDC1, ZEB2, IL6ST, PRRC2A, TGFBR2, SYNE1, AKAP9, FYN, ATM, FOXO1, UBR4, MAP1B, BAZ2B, FRYL, KLF3,
SATB1, MARCKS, CCDC88A, AKAP11, PRRC2B, TUT4, EIF4G3, NCOA2, FNBP4, BOD1L1, ARID4B, CEP350, NFIA, SSH2, JUNB, PIGU, PTK2, BMPR2, PRNP, MDN1, DUSP6, DDX17, ANK3, CHD8, TOP2B,
BTG2, TSC22D3, TANC2, NSD1, KAT6B, ZMYM2, BCL2, KDM7A, SOS1, FEM1C, CHD2, DNMT1, MYH10, NUCLEOLIN, ANKRD17, BCL11A, POLR2A, VPS13B, HECA, BAZ1B, BCL9L, TAOK1, THRAP3, HELZ, LMNB1,
HNRNPU, SETX, NCOA6, PSIP1, APBB2, LPP, GATAD2B, SMAD3, PIK3C2B, CENPF, NOTCH1, ADNP, ITPR2, VPS13C, RREB1, KHSRP, NUMA1, BTG1, DDX5, KLF6, CEP170, SESN1, ZFC3H1, ATXN2, CBX5,
NEDD4L, DMXL1, RBM33, CHEK2, APC, CDKN1B, ASXL2, HSP90AA1, DYNC1H1, TCF20, ZNF148, USP34, ACTN1, SVIL, SMC4, VPS13D, ZFP36, ROCK2, PTPN12, TNRC6A, HSPA4, EFNA2, AHCTF1, SFPQ, TJP1,
TMPO, LNPEP, DUSP12, LRRFIP1, ATP1B1, POGZ, ABCA1, NAV2, SMARCA4, STK10, BNIP3L, KDM3B, MRTFA, NOTCH2, MED13L, ZNF638, RBM5, PNN, CDK13, RICTOR, AFDN, PTP4A3, IQSEC1, VIM

Transcription factor: ZNF318 (zinc finger protein 318)
